# Monocyte:Bone Marrow

Organism: Homo sapiens
Source: Enrichr library CellMarker Augmented 2021
Set type: marker genes of a cell type
Resource: http://biocc.hrbmu.edu.cn/CellMarker/

Genes (100):
ADGRE3, AIF1, AOAH, AQP9, BIN2, C1orf162, C3AR1, C5AR1, CCR1, CCR5, CD14, CD163, CD300A, CD300E, CD300LB, CD300LF, CD86, CD93, CEACAM3, CEACAM4, CLEC10A, CLEC12A, CLEC7A, CSF1R, CSF2RB,
CSF3R, CTSS, CXCR1, CYBB, CYTH4, DPEP2, FCER1G, FCGR2A, FCGR2B, FCGR2C, FCGR3A, FCGR3B, FCN1, FGD2, FGL2, FGR, FPR1, FPR2, GIMAP1, GIMAP4, GIMAP5, GIMAP6, GIMAP7, GIMAP8, HCK,
HK3, IGSF6, IL10RA, ITGAM, ITGAX, ITGB2, JAML, LCP2, LILRA1, LILRA5, LILRA6, LILRB2, LILRB3, LRRC25, LST1, LY86, LYZ, MNDA, MPEG1, MS4A14, MS4A4A, MS4A6A, MS4A7, MYO1F, NCF1,
NCF1B, NCF1C, NCF4, NFAM1, P2RY13, PECAM1, PLEK, RGS18, RNASE6, S100A12, S100A8, S100A9, SIGLEC5, SIGLEC7, SIGLEC9, SIRPB2, SLA, SLC11A1, SPI1, TLR2, TLR8, TREM1, TYROBP, VNN2, VSIG4
